uveitis
Drosophila melanogaster, Alliance of Genome Resources disease annotations

An uveal disease is characterized by inflammation of any of the layers of the uvea of the eye, which includes the iris, ciliary body, and choroid.

Identifier: DOID:13141
Synonyms: uveitides
Parent terms: is a uveal disease
Child terms with annotated genes: panuveitis (58); Vogt-Koyanagi-Harada disease (1)
Evidence codes: IEA electronic annotation

Associated genes (41):
- Eglp2 (Entomoglyceroporin 2): marker via orthology, IEA based on Aqp1 (Rno), Aqp4 (Rno)
- arg (arginase): marker via orthology, IEA based on Arg1 (Rno)
- Spn47C (Serpin 47C): marker via orthology, IEA based on Serpina3n (Rno)
- Spn43Aa (Serpin 43Aa): marker via orthology, IEA based on Serpina3n (Rno)
- nec (necrotic): marker via orthology, IEA based on Serpina3n (Rno)
- Irk3 (Inwardly rectifying potassium channel 3): marker via orthology, IEA based on Kcnj10 (Rno)
- Spn42Dd (Serpin 42Dd): marker via orthology, IEA based on Serpina3n (Rno)
- Spn28B (Serpin 28B): marker via orthology, IEA based on Serpina3n (Rno)
- Spn31A (Serpin 31A): marker via orthology, IEA based on Serpina3n (Rno)
- Spn88Ea (Serpin 88Ea): marker via orthology, IEA based on Serpina3n (Rno)
- CG43366 (uncharacterized protein): marker via orthology, IEA based on SERPINF1 (Hsa)
- Ance (Angiotensin converting enzyme): marker via orthology, IEA based on ACE (Hsa)
- Dif (Dorsal-related immunity factor): marker via orthology, IEA based on Rela (Rno)
- Tl (Toll): marker via orthology, IEA based on Tlr4 (Rno)
- Ance-2 (Ance-2): marker via orthology, IEA based on ACE (Hsa)
- Tollo (tollo): marker via orthology, IEA based on Tlr4 (Rno)
- Spn88Eb (Serpin 88Eb): marker via orthology, IEA based on Serpina3n (Rno)
- Spn28Da (Serpin 28Da): marker via orthology, IEA based on Serpina3n (Rno)
- Eglp1 (Entomoglyceroporin 1): marker via orthology, IEA based on Aqp4 (Rno)
- Ance-3 (Ance-3): marker via orthology, IEA based on ACE (Hsa)
- Eglp4 (Entomoglyceroporin 4): marker via orthology, IEA based on Aqp1 (Rno), Aqp4 (Rno)
- dl (dorsal): marker via orthology, IEA based on Rela (Rno)
- pyd (polychaetoid): marker via orthology, IEA based on Tjp1 (Rno)
- Ance-4 (Ance-4): marker via orthology, IEA based on ACE (Hsa)
- Spn53F (Serpin 53F): marker via orthology, IEA based on Serpina3n (Rno)
- Spn42Dc (Serpin 42Dc): marker via orthology, IEA based on Serpina3n (Rno)
- Muc12Ea (Mucin 12Ea): marker via orthology, IEA based on MUC1 (Hsa)
- Muc11A (Mucin 11A): marker via orthology, IEA based on MUC1 (Hsa)
- Prip (prip): marker via orthology, IEA based on Aqp1 (Rno)
- Spn27A (Serpin 27A): marker via orthology, IEA based on Serpina3n (Rno)
- Spn28F (Serpin 28F): marker via orthology, IEA based on Serpina3n (Rno)
- Ance-5 (Ance-5): marker via orthology, IEA based on ACE (Hsa)
- Ass (Argininosuccinate synthase): marker via orthology, IEA based on Ass1 (Rno)
- Drip (drip): marker via orthology, IEA based on Aqp1 (Rno), Aqp4 (Rno)
- Acer (Angiotensin-converting enzyme-related): marker via orthology, IEA based on ACE (Hsa)
- Tehao (tehao): marker via orthology, IEA based on Tlr4 (Rno)
- Spn28Dc (Serpin 28Dc): marker via orthology, IEA based on Serpina3n (Rno)
- Eglp3 (Entomoglyceroporin 3): marker via orthology, IEA based on Aqp1 (Rno), Aqp4 (Rno)
- Spn55B (Serpin 55B): marker via orthology, IEA based on Serpina3n (Rno)
- Spn38F (Serpin 38F): marker via orthology, IEA based on Serpina3n (Rno)
- Spn85F (Serpin 85F): marker via orthology, IEA based on SERPINF1 (Hsa)

Further genes annotated to more specific terms (35):
Akr1B, Cat, CatB, CG10226, CG17633, CG18417, CG2915, CG3108, CG32379, CG34355, CG4017, CG42264, CG4408, CG8539, CG8560, CG8562, CG8563, Ho, Hr96, ItgaPS4, key, knk, LBR, Mdr49, Mdr50,
Mdr65, Mvl, mys, Nos, scb, Sod1, Sod3, spo, spok, Toll-9
